# Cowpox virus CPXV087 protein (gene: CPXV087 CDS)

Organism: Homo sapiens
Source: Enrichr library Virus-Host PPI P-HIPSTer 2020
Set type: human proteins that interact, or are predicted to interact, with a virus or viral protein
Resource: http://phipster.org/

Genes (80):
- STAT3 (signal transducer and activator of transcription 3)
- DDX59 (DEAD-box helicase 59)
- EIF4A2 (eukaryotic translation initiation factor 4A2)
- DDX53 (DEAD-box helicase 53)
- DDX21 (DExD-box helicase 21)
- DDX49 (DEAD-box helicase 49)
- YWHAQ (tyrosine 3-monooxygenase/tryptophan 5-monooxygenase activation protein theta)
- APP (amyloid beta precursor protein)
- DHX9 (DExH-box helicase 9)
- SRC (SRC proto-oncogene, non-receptor tyrosine kinase)
- TERF1 (telomeric repeat binding factor 1)
- YWHAZ (tyrosine 3-monooxygenase/tryptophan 5-monooxygenase activation protein zeta)
- YWHAE (tyrosine 3-monooxygenase/tryptophan 5-monooxygenase activation protein epsilon)
- DDX55 (DEAD-box helicase 55)
- DDX42 (DEAD-box helicase 42)
- DDX27 (DEAD-box helicase 27)
- EIF4A3 (eukaryotic translation initiation factor 4A3)
- EGFR (epidermal growth factor receptor)
- UBD (ubiquitin like modifier D)
- BRCA1 (BRCA1 DNA repair associated)
- HDAC1 (histone deacetylase 1)
- ELAVL1 (ELAV like RNA binding protein 1)
- HSPA8 (heat shock protein family A (Hsp70) member 8)
- PDCD4 (programmed cell death 4)
- ESR1 (estrogen receptor 1)
- PAICS (phosphoribosylaminoimidazole carboxylase and phosphoribosylaminoimidazolesuccinocarboxamide synthase)
- STAT1 (signal transducer and activator of transcription 1)
- CHD5 (chromodomain helicase DNA binding protein 5)
- DDX50 (DExD-box helicase 50)
- YWHAG (tyrosine 3-monooxygenase/tryptophan 5-monooxygenase activation protein gamma)
- HLTF (helicase like transcription factor)
- DDX3X (DEAD-box helicase 3 X-linked)
- DHX40 (DEAH-box helicase 40)
- DDX54 (DEAD-box helicase 54)
- NUP214 (nucleoporin 214)
- EIF4G3 (eukaryotic translation initiation factor 4 gamma 3)
- DDX5 (DEAD-box helicase 5)
- MAGOH (mago homolog, exon junction complex subunit)
- DDX17 (DEAD-box helicase 17)
- SMARCA5 (SNF2 related chromatin remodeling ATPase 5)
- EIF4A1 (eukaryotic translation initiation factor 4A1)
- ARRB2 (arrestin beta 2)
- UBC (ubiquitin C)
- VCP (valosin containing protein)
- CHD6 (chromodomain helicase DNA binding protein 6)
- DDX52 (DExD-box helicase 52)
- DDX47 (DEAD-box helicase 47)
- PABPC1 (poly(A) binding protein cytoplasmic 1)
- DDX51 (DEAD-box helicase 51)
- DDX4 (DEAD-box helicase 4)
- DDX56 (DEAD-box helicase 56)
- YWHAH (tyrosine 3-monooxygenase/tryptophan 5-monooxygenase activation protein eta)
- DDX46 (DEAD-box helicase 46)
- DDX23 (DEAD-box helicase 23)
- DDX24 (DEAD-box helicase 24)
- PKM (pyruvate kinase M1/2)
- GRB2 (growth factor receptor bound protein 2)
- DDX28 (DEAD-box helicase 28)
- DDX41 (DEAD-box helicase 41)
- HNRNPR (heterogeneous nuclear ribonucleoprotein R)
- TERF2 (telomeric repeat binding factor 2)
- ERCC6 (ERCC excision repair 6, chromatin remodeling factor)
- DDX1 (DEAD-box helicase 1)
- DDX10 (DEAD-box helicase 10)
- DDX25 (DEAD-box helicase 25)
- DDX6 (DEAD-box helicase 6)
- BTAF1 (B-TFIID TATA-box binding protein associated factor 1)
- DHX58 (DExH-box helicase 58)
- CDK2 (cyclin dependent kinase 2)
- CHD3 (chromodomain helicase DNA binding protein 3)
- HFM1 (helicase for meiosis 1)
- YWHAB (tyrosine 3-monooxygenase/tryptophan 5-monooxygenase activation protein beta)
- SFN (stratifin)
- TDRD12 (tudor domain containing 12)
- MAGOHB (mago homolog B, exon junction complex subunit)
- RAD23B (RAD23 nucleotide excision repair protein B)
- ATM (ATM serine/threonine kinase)
- CSNK2A1 (casein kinase 2 alpha 1)
- SMARCA4 (SWI/SNF related BAF chromatin remodeling complex subunit ATPase 4)
- DDX18 (DEAD-box helicase 18)
